# tetraspanin-enriched microdomain

Organism: Rattus norvegicus
Source: Gene Ontology annotations
Aspect: cellular component
Evidence codes: IEA electronic annotation; ISO sequence orthology; ISS sequence or structural similarity

A pre-organized unit composed either of adhesion molecules (mainly integrins and members of the Ig superfamily), signaling receptors and/or enzyme-enriched plasma membrane domains that compartmentalizes cellular processes. Tetraspanin-enriched microdomains might be specially suited for the regulation of avidity of adhesion receptors and the compartmentalization of enzymatic activities.

Genes annotated directly (4):
- Cd81 (Cd81 molecule): located in, ISS; ISO
- Adam10 (ADAM metallopeptidase domain 10): located in, ISO
- Tspan15 (tetraspanin 15): located in, ISO
- Pdpn (podoplanin): located in, ISS; ISO

Genes annotated directly: located in, IEA; ISO (6):
Tspan33, Samhd1, Gp6, Tspan9, Tspan14, Scimp

Identifier: GO:0097197
Synonyms: membrane tetraspanin-enriched microdomain; TEM
Parent terms: is a cellular anatomical structure; part of plasma membrane
